# GO0031346 positive regulation of cell projection organization

Organism: Mus musculus
Source: miEAA, miRWalk GO mature

microRNAs (3):
mmu-miR-34b-5p, mmu-miR-362-5p, mmu-miR-758-3p
